# PMC6972857-41598 2020 57834 MOESM2 ESM.xlsx-NSE MRF-Gene MYRF

Organism: Homo sapiens
Source: Enrichr library Rummagene transcription factors
Set type: gene sets mined from supplementary tables of open-access papers
Resource: https://rummagene.com/

Genes (54):
- ADRA1B (adrenoceptor alpha 1B)
- ANGPTL2 (angiopoietin like 2)
- ASPN (asporin)
- ATP7A (ATPase copper transporting alpha)
- ATP9A (ATPase phospholipid transporting 9A)
- BICC1 (BicC family RNA binding protein 1)
- CNKSR3 (CNKSR family member 3)
- COL13A1 (collagen type XIII alpha 1 chain)
- COL4A1 (collagen type IV alpha 1 chain)
- DCAF5 (DDB1 and CUL4 associated factor 5)
- DZIP1 (DAZ interacting zinc finger protein 1)
- EDNRB (endothelin receptor type B)
- EFNA1 (ephrin A1)
- EPHA3 (EPH receptor A3)
- EPS8 (EGFR pathway substrate 8, signaling adaptor)
- FAM107A (family with sequence similarity 107 member A)
- FMNL3 (formin like 3)
- FREM1 (FRAS1 related extracellular matrix 1)
- FRMD4A (FERM domain containing 4A)
- GAB2 (GRB2 associated binding protein 2)
- GAB4 (GRB2 associated binding protein family member 4)
- GPC6 (glypican 6)
- HABP4 (hyaluronan binding protein 4)
- HMGCLL1 (3-hydroxy-3-methylglutaryl-CoA lyase like 1)
- ISM1 (isthmin 1)
- ITGB8 (integrin subunit beta 8)
- KCNN3 (potassium calcium-activated channel subfamily N member 3)
- KIAA0513 (KIAA0513)
- LOX (lysyl oxidase)
- LRCH2 (leucine rich repeats and calponin homology domain containing 2)
- LYPD6 (LY6/PLAUR domain containing 6)
- MAP3K12 (mitogen-activated protein kinase kinase kinase 12)
- MAPK4 (mitogen-activated protein kinase 4)
- NFIX (nuclear factor I X)
- PCMTD1 (protein-L-isoaspartate (D-aspartate) O-methyltransferase domain containing 1)
- PDE7B (phosphodiesterase 7B)
- PPP3CA (protein phosphatase 3 catalytic subunit alpha)
- PRRG4 (proline rich and Gla domain 4)
- PTHLH (parathyroid hormone like hormone)
- SCN2A (sodium voltage-gated channel alpha subunit 2)
- SCUBE3 (signal peptide, CUB domain and EGF like domain containing 3)
- SETD7 (SET domain containing 7, histone lysine methyltransferase)
- SLC35A1 (solute carrier family 35 member A1)
- SPATS2L (spermatogenesis associated serine rich 2 like)
- STARD13 (StAR related lipid transfer domain containing 13)
- TBL1X (transducin beta like 1 X-linked)
- TBL1Y (transducin beta like 1 Y-linked)
- TET2 (tet methylcytosine dioxygenase 2)
- THSD7A (thrombospondin type 1 domain containing 7A)
- TIMP3 (TIMP metallopeptidase inhibitor 3)
- TNS1 (tensin 1)
- TRAK2 (trafficking kinesin protein 2)
- ZHX1 (zinc fingers and homeoboxes 1)
- ZNF2 (zinc finger protein 2)

Study: PMC6972857
